Organism: Homo sapiens
Source: DisGeNET, all sources
Class: Pathologic Function

Score 0.1 to 0.3 (142):
- ADRA1A (adrenoceptor alpha 1A)
- MAPK1 (mitogen-activated protein kinase 1)
- AGTR2 (angiotensin II receptor type 2)
- ABCD1 (ATP binding cassette subfamily D member 1)
- BIN1 (bridging integrator 1)
- ARSA (arylsulfatase A)
- AUH (AU RNA binding methylglutaconyl-CoA hydratase)
- ADGRB2 (adhesion G protein-coupled receptor B2)
- CLCN4 (Cl-/H+ antiporter 4)
- CLCNKB (chloride voltage-gated channel Kb)
- DLG3 (discs large MAGUK scaffold protein 3)
- DMD (dystrophin)
- DNM2 (dynamin 2)
- DNMT1 (DNA methyltransferase 1)
- ACSL4 (acyl-CoA synthetase long chain family member 4)
- FMR1 (fragile X messenger ribonucleoprotein 1)
- GABRA1 (gamma-aminobutyric acid type A receptor subunit alpha1)
- GABRB3 (gamma-aminobutyric acid type A receptor subunit beta3)
- GABRG2 (gamma-aminobutyric acid type A receptor subunit gamma2)
- GBE1 (1,4-alpha-glucan branching enzyme 1)
- GDI1 (GDP dissociation inhibitor 1)
- GRIN2B (glutamate ionotropic receptor NMDA type subunit 2B)
- HCFC1 (host cell factor C1)
- HEXB (hexosaminidase subunit beta)
- MNX1 (motor neuron and pancreas homeobox 1)
- HLA-DQB1 (major histocompatibility complex, class II, DQ beta 1)
- HLA-DRB1 (major histocompatibility complex, class II, DR beta 1)
- HMBS (hydroxymethylbilane synthase)
- HSPD1 (heat shock protein family D (Hsp60) member 1)
- IGHMBP2 (immunoglobulin mu DNA binding protein 2)
- KCNC3 (potassium voltage-gated channel subfamily C member 3)
- KCND3 (potassium voltage-gated channel subfamily D member 3)
- KIF5A (kinesin family member 5A)
- MECP2 (methyl-CpG binding protein 2)
- MYF6 (myogenic factor 6)
- NAGLU (N-acetyl-alpha-glucosaminidase)
- NF2 (NF2, moesin-ezrin-radixin like (MERLIN) tumor suppressor)
- NOTCH3 (notch receptor 3)
- PAK3 (p21 (RAC1) activated kinase 3)
- PDCD1 (programmed cell death 1)
- PDGFB (platelet derived growth factor subunit B)
- PDGFRB (platelet derived growth factor receptor beta)
- HTRA1 (HtrA serine peptidase 1)
- PSAP (prosaposin)
- ALDH18A1 (aldehyde dehydrogenase 18 family member A1)
- RPS6KA3 (ribosomal protein S6 kinase A3)
- RTN2 (reticulon 2)
- RYR1 (ryanodine receptor 1)
- ATXN8OS (ATXN8 opposite strand lncRNA)
- SCN8A (sodium voltage-gated channel alpha subunit 8)
- SCN9A (sodium voltage-gated channel alpha subunit 9)
- CCL2 (C-C motif chemokine ligand 2)
- SGSH (N-sulfoglucosamine sulfohydrolase)
- SLC2A1 (solute carrier family 2 member 1)
- SLC12A3 (solute carrier family 12 member 3)
- SLC16A2 (solute carrier family 16 member 2)
- SLC20A2 (solute carrier family 20 member 2)
- SMARCB1 (SWI/SNF related BAF chromatin remodeling complex subunit B1)
- SPAST (spastin)
- SPG7 (SPG7 matrix AAA peptidase subunit, paraplegin)
- SYP (synaptophysin)
- TBXT (T-box transcription factor T)
- TBCD (tubulin folding cofactor D)
- TBP (TATA-box binding protein)
- TSPAN7 (tetraspanin 7)
- TRIO (trio Rho guanine nucleotide exchange factor)
- TTR (transthyretin)
- TYROBP (transmembrane immune signaling adaptor TYROBP)
- VCP (valosin containing protein)
- ZNF711 (ZFX family zinc finger ZNF711)
- ZNF41 (zinc finger protein 41)
- USP7 (ubiquitin specific peptidase 7)
- USP9X (ubiquitin specific peptidase 9 X-linked)
- JRK (Jrk helix-turn-helix protein)
- PEX11B (peroxisomal biogenesis factor 11 beta)
- CACNA1H (calcium voltage-gated channel subunit alpha1 H)
- CACNA1G (calcium voltage-gated channel subunit alpha1 G)
- CYP7B1 (cytochrome P450 family 7 subfamily B member 1)
- ARHGEF6 (Rac/Cdc42 guanine nucleotide exchange factor 6)
- FRMPD4 (FERM and PDZ domain containing 4)
- LRIG2 (leucine rich repeats and immunoglobulin like domains 2)
- WASHC5 (WASH complex subunit 5)
- AP5Z1 (adaptor related protein complex 5 subunit zeta 1)
- MED12 (mediator complex subunit 12)
- STUB1 (STIP1 homology and U-box containing protein 1)
- COG5 (component of oligomeric golgi complex 5)
- SLC9A6 (solute carrier family 9 member A6)
- FARS2 (phenylalanyl-tRNA synthetase 2, mitochondrial)
- MID2 (midline 2)
- IL1RAPL1 (interleukin 1 receptor accessory protein like 1)
- CNKSR2 (connector enhancer of kinase suppressor of Ras 2)
- DKK1 (dickkopf Wnt signaling pathway inhibitor 1)
- IQSEC2 (IQ motif and Sec7 domain ArfGEF 2)
- ADNP (activity dependent neuroprotector homeobox)
- ATP13A2 (ATPase cation transporting 13A2)
- ZFYVE26 (zinc finger FYVE-type containing 26)
- FTSJ1 (FtsJ RNA 2'-O-methyltransferase 1)
- ATXN10 (ataxin 10)
- CHMP2B (charged multivesicular body protein 2B)
- TOR1AIP1 (torsin 1A interacting protein 1)
- SACS (sacsin molecular chaperone)
- COQ2 (coenzyme Q2, polyprenyltransferase)
- FLVCR1 (FLVCR choline and heme transporter 1)
- ATL1 (atlastin GTPase 1)
- SUFU (SUFU negative regulator of hedgehog signaling)
- RETREG1 (reticulophagy regulator 1)
- BNC2 (basonuclin zinc finger protein 2)
- IFT57 (intraflagellar transport 57)
- PRDM8 (PR/SET domain 8)
- GJC2 (gap junction protein gamma 2)
- VANGL2 (VANGL planar cell polarity protein 2)
- GATAD2B (GATA zinc finger domain containing 2B)
- HACE1 (HECT domain and ankyrin repeat containing E3 ubiquitin protein ligase 1)
- ALS2 (alsin Rho guanine nucleotide exchange factor ALS2)
- GBA2 (glucosylceramidase beta 2)
- TRPV4 (transient receptor potential cation channel subfamily V member 4)
- HPSE2 (heparanase 2 (inactive))
- STEEP1 (STING1 ER exit protein 1)
- IRF2BPL (interferon regulatory factor 2 binding protein like)
- MTMR14 (myotubularin related protein 14)
- UPF3B (UPF3B regulator of nonsense mediated mRNA decay)
- FA2H (fatty acid 2-hydroxylase)
- ALG13 (ALG13 UDP-N-acetylglucosaminyltransferase subunit)
- PANK2 (pantothenate kinase 2)
- FUZ (fuzzy planar cell polarity protein)
- SPG11 (SPG11 vesicle trafficking associated, spatacsin)
- ASXL3 (ASXL transcriptional regulator 3)
- VANGL1 (VANGL planar cell polarity protein 1)
- C19orf12 (chromosome 19 open reading frame 12)
- SLC9A7 (solute carrier family 9 member A7)
- HS6ST2 (heparan sulfate 6-O-sulfotransferase 2)
- TIMM50 (translocase of inner mitochondrial membrane 50)
- RAB39B (RAB39B, member RAS oncogene family)
- NIPA1 (NIPA magnesium transporter 1)
- CPT1C (carnitine palmitoyltransferase 1C)
- HGSNAT (heparan-alpha-glucosaminide N-acetyltransferase)
- PTCHD1 (patched domain containing 1)
- ARX (aristaless related homeobox)
- NEXMIF (neurite extension and migration factor)
- ZNF81 (zinc finger protein 81)
- USP27X (ubiquitin specific peptidase 27 X-linked)
- ATXN8 (ataxin 8)

Score below 0.1, mostly text-mined (9):
A2M, COL1A1, COL3A1, DCN, HTR2A, NPY, TGFB1, VIP, VIPR1

Disease: Urinary Incontinence
UMLS: C0042024
